GO term: SNAP receptor activity
Species: Danio rerio
Database: Gene Ontology annotations
Description: Acting as a marker to identify a membrane and interacting selectively with one or more SNAREs on another membrane to mediate membrane fusion.
Identifier: GO:0005484
Synonyms: SNARE
Parent terms: is a protein-macromolecule adaptor activity; part of fusogenic activity
Aspect: molecular function
Evidence codes: IBA biological aspect of ancestor; IEA electronic annotation

Genes annotated directly: enables, IEA; IBA (7):
- bnip1a (BCL2 interacting protein 1a)
- bnip1b (BCL2 interacting protein 1b)
- sec22ba (SEC22 homolog B, vesicle trafficking protein a)
- sec22bb (SEC22 homolog B, vesicle trafficking protein b)
- stx18 (syntaxin 18)
- stx1a (syntaxin 1A (brain))
- vti1a (vesicle transport through interaction with t-SNAREs 1A)

Genes annotated directly: enables, IBA (16):
ykt6, snap25a, vamp7, bet1, bet1l, snap25b, stx5al, stx17, use1, snap47, gosr1, vamp5, snap23.2, snap23.1, si:ch73-234b20.5, snap29

Genes annotated directly: enables, IEA (8):
- stx7l (syntaxin 7-like)
- stx3a (syntaxin 3a)
- stx12 (syntaxin 12)
- stx2a (syntaxin 2a)
- stx16 (syntaxin 16)
- stx12l (syntaxin 12, like)
- tsnare1 (T-SNARE Domain Containing 1)
- stx2b (syntaxin 2b)
